TG(24:1(15Z)/18:3(9Z,12Z,15Z)/20:3n6)
Homo sapiens, Harmonizome dataset HMDB Metabolites of Enzymes

Link: http://www.hmdb.ca/metabolites/HMDB52289
Set type: metabolite
Association: protein-metabolite associations by manual literature curation
Measurement: association by literature curation

Genes (34):
APOA1, APOA4, APOA5, APOB, APOC3, APOE, CD36, CEL, CES1, CETP, CPT1A, CPT1B, CPT2, DGAT1, DGAT2, LIPA, LIPC, LIPE, LIPF, LIPG, LPL, MGLL, MOGAT1, MOGAT2, MOGAT3,
MTTP, P4HB, PLB1, PNLIP, PNLIPRP1, PNLIPRP2, PNPLA3, PNPLA4, SLC27A1
